Transcription factor: PHOX2B (paired like homeobox 2B)
Species: Homo sapiens
Database: ChEA3 tissue library, brain
Content: genes co-expressed with the factor in samples of this tissue

Co-expressed genes (300):
SLC5A7, HTR3A, P2RX3, RP11-145O15.2, ONECUT2, TUBB3, TMEM132E, SACK1A, XKR7, RP11-415I12.2, TBX20, RP1-20I3.3, CTD-2542C24.9, LA16C-349E11.1, TMEM225, CTC-312O10.2, SGO1P2, DLC1, NGFR, ELAVL2, NEFL, MGAT4D, PRPH, STMN2, KRTAP21-2,
PCBP4, KIF26A, CRMP1, SEMA3C, EBF3, CELSR3, CHAT, IGFBPL1, RP11-424I3.1, CYCSP8, HTR7, SLIT3, CHRNA3, GFRA1, ASXL3, PRAMEF12, TRIM49C, ELOA3DP, CACNA1H, HOXD3, RXRG, ACLY, GPRIN3, OR7E43P, FIGNL2,
KB-1562D12.2, IQCJ-SCHIP1, CHST8, NTRK1, NHLH2, RBP1, INA, L1CAM, AFAP1, GPC2, NEUROD4, MAPK8, THSD7B, GREB1L, MYT1, MICAL1, SIM1, KLHL13, ACSL4, NXPH4, SNX18, GMIP, RP1-85D24.1, H2BC10, NKX6-1,
TSEN15P3, MLLT11, XPR1, AL034550.1, CNST, SYT4, GLRA2, DBN1, RP11-46D6.5, H4C13, NEFM, ISL2, ROBO2, PKDCC, EFNA2, DRD2, TMSB10, PLXNA4, GPR142, DPYSL3, RP11-733D4.2, PTPRS, NSG1, TBX2, SCN9A,
NRG1, H4C2, MIB1, CSDE1, PLPPR3, ISL1, H4C6, ELAVL4, RP11-318I4.2, H2BC8, EIF4G2, WDR86, MAP6, CTB-31C7.3, ARHGAP28, FNDC5, CRABP1, H3C6, LRRC55, H2BC12, H3C10, NREP, ZSWIM5, GSK3B, FADS2,
PLPPR1, REEP1, ECEL1, SHC2, SKAP2, H3C11, GNG2, CTC-490E21.12, RXFP3, HMGB1P47, H2BC17, H3C7, H3C13, ARL5B, H4C11, H2BC14, RGMB, CHRNA1, VAT1, H2BC11, H4C8, FSCN1, H3C8, ACVR2B, EDIL3,
BAG6, EBF1, IGLON5, TMEM169, PCDHA2, DCHS1, H2AC7, CD24, TMEFF2, GS1-124K5.7, TMEM132A, MINAR1, MANEAL, TRAF4, THBS4, PANK3, NRP1, NKX1-1, CRACD, ARHGAP36, PLXNA1, TNPO1, PRKCI, LDB1, DLL3,
HCN4, CHD4, HOXB3, CELF3, RP11-213N20.1, CERK, HCRTR1, H3C1, MGAT5, H2BC6, JAK1, DPYSL5, HMGCR, TMEFF1, TP53I11, MEIS3, PLLP, A4GALT, ACER2, RP11-432M8.11, DUSP4, PMEL, H2BC5, P2RX1, SEPTIN2P1,
MAGED4, TRPM5, PTPRH, ULBP3, DUSP15, SMPD3, PCDHAC1, UBA1, ROBO1, ORM2, TRIM28, DLL4, RP11-49K24.9, H2AC6, H2BC18, ZFTA, ACACA, H2BC9, IGSF3, G3BP2, DPYSL4, MMD, RP11-321E2.10, LHX4, YWHAQ,
SLIT2, NIPSNAP1, SHOX2, H2BC21, NCAM1, RAB3B, TUBB2B, LSS, TSPAN13, H4C14, H4C5, TUBB, CTNNB1, CEP170, RP11-777B9.5, H4C1, SLC18A3, H2AC8, KDM1A, SEMA3D, GPRIN1, AGPS, GPR45, FRMPD3, CXorf65,
GTF2I, RBFOX2, CARMIL3, H2BC7, POU4F3, UNC5C, MVD, MAB21L1, PKIA, EPB41, RP5-937E21.1, TENM3, C8G, H4C4, TSPAN17, ZMIZ1, BEND4, BACH2, FASN, MBD3L2, H3C15, H3C14, HNRNPL, SH3BGRL2, PCDHA4,
PBX1, VN1R84P, CD163L1, EEF2, MNX1, NKX1-2, HS3ST5, NTN3, ISLR2, TMSB4XP1, NCKAP5L, MARCHF4, LHX3, SCN3A, RPRM, ZBTB46, IRGQ, CNTN2, MMP15, XKR4, HOXB5, PCDHGB4, CDH24, TRIM43, RP11-252A24.8
